Phenotype: auxotrophy (homoserine)
Species: Candida albicans SC5314
Database: Candida Genome Database phenotype annotations
Parent terms: is a auxotrophy

Genes whose perturbation gives this phenotype (1):
- HOM6 (homoserine dehydrogenase): null, homozygous diploid, classical genetics PMID:27089825
